Structure: ABplpapaaa
Species: Caenorhabditis elegans
Database: Alliance of Genome Resources curated wild-type expression
Description: embryonic cell
Identifier: WBbt:0006679
Parent terms: is a embryonic cell

Genes expressed here (10):
- egl-18 (Putative transcription factor egl-18): (Nematoda Life Stage, in situ reporter) PMID:11532911
- elt-6 (Transcription factor elt-6): (Nematoda Life Stage, in situ reporter) PMID:11532911
- hlh-16 (BHLH domain-containing protein): (Nematoda Life Stage, in situ reporter) PMID:21737278; (Nematoda Life Stage, in situ reporter) PMID:26073017
- hlh-2 (Helix-loop-helix protein hlh-2): (Nematoda Life Stage, in situ reporter) PMID:26073017
- hlh-3 (Helix-loop-helix protein 3): (Nematoda Life Stage, in situ reporter) PMID:26073017
- mig-32 (Polycomb group RING finger protein 3 homolog mig-32): (Nematoda Life Stage, in situ reporter) PMID:35604893
- ngn-1 (Helix-loop-helix protein ngn-1): (embryo Ce, in situ reporter) PMID:34854469
- pop-1 (Protein pop-1): (Nematoda Life Stage, in situ reporter) PMID:26073017
- ref-2 (Zinc finger transcription factor ref-2): (Nematoda Life Stage, in situ reporter) PMID:19386265
- ten-1 (EGF-like domain-containing protein;Teneurin-1;Tox-GHH domain-containing protein): (Nematoda Life Stage, in situ reporter) PMID:15936327
